GO term: chromatin loop anchoring activity
Species: Homo sapiens
Database: Gene Ontology annotations
Description: Bridging together two DNA loop anchors together, maintaining a chromatin loop.
Identifier: GO:0140587
Synonyms: chromosomal loop binding; DNA loop binding
Parent terms: is a chromatin DNA binding; is a DNA-DNA tethering activity
Child terms with annotated genes: promoter-enhancer loop anchoring activity (8)
Aspect: molecular function
Evidence codes: IDA direct assay; IEA electronic annotation

Genes annotated directly (1):
- CTCF (CCCTC-binding factor): enables, IEA

Shown not to apply (1):
- ZNF143 (zinc finger protein 143): enables, IDA PMID:39708803

Further genes annotated to more specific terms (8):
- AHDC1 (AT-hook DNA binding motif containing 1)
- CASC11 (cancer susceptibility 11)
- CCAT1 (colon cancer associated transcript 1)
- LINC00941 (long independently transcribed non-coding RNA 941)
- MSL2 (MSL complex subunit 2)
- PCBP2 (poly(rC) binding protein 2)
- RUVBL2 (RuvB like AAA ATPase 2)
- ZIC1 (Zic family zinc finger 1)
